# H3K9me1 K562 hg19

Organism: Homo sapiens
Source: Enrichr library ENCODE Histone Modifications 2015
Set type: genes marked by a histone modification in a cell type, from ChIP-seq
Resource: http://genome.ucsc.edu/ENCODE/downloads.html

Genes (2000):
CEND1, TEKTIP1, COPE, DAPK3, INO80B-WBP1, SNORD87, EXOC8, BATF, MPI, PSMB5, SPNS1, GPX2, MTMR11, ARPC4, ABI3, STX12, DACT3, TOMM6, ZNF800, SEMA7A, ZKSCAN1, MIR601, KLHL2, CTXN1, DDX46,
LOC100507346, LOC100506548, CENPQ, NFRKB, FRZB, MIR329-1, USP51, MROH8, TMX2, LOC729911, DNAJC5, AGTRAP, PRSS16, NAA40, MIR1-1, OR6N2, NIPSNAP3B, MIR376A1, CD6, LOC440117, ATXN7L3, BOD1L1, EHBP1L1, SLFNL1, DPY19L2P3,
TFPT, OS9, MIR1226, FOXL2NB, IRF3, CAB39L, HEATR5B, DUS3L, RASA2, MRPS9, FSBP, CXADR, PSMG2, GALNT6, KLC3, KCNA7, LYPD4, CPA4, GCOM1, LOC100134229, CAV2, THNSL1, PLPP1, VAX2, ANKDD1A,
SNORD77, N4BP2, IFI6, CMTR1, VPS39, CPQ, DEFB119, DDOST, NEDD4, MICU1, LZTS2, XKR9, USP49, MIR1324, RAB9B, CELF3, OR51F1, NBN, FRG1BP, TBP, LMTK3, LOC100507050, PPM1L, RSL1D1, MCU,
NBR1, MTRF1, ZNF485, MLF1, SPTBN4, TELO2, USP27X, CENPS, NCKAP1L, CLPTM1, ITPR2, RRP8, S100A2, NDUFB2, TASOR2, SCGB2A1, STOML1, UBALD1, OTUD7B, INKA2, SLC17A1, NECAP2, URB1-DT, NNMT, BLOC1S6,
AGO4, RRAGC, DNAL1, DMWD, HSDL1, CXCL8, NVL, ZDHHC12, LOC100505681, CLDN20, INHBC, EXOSC6, SLC38A7, NCR1, TMEM258, MMUT, GPT2, FER1L5, PRPH2, BANF1, ASAH2B, RPAP3, CORT, DDX42, TPH2,
GPR78, RAB31, CARNMT1, UBR1, WARS1, CLPS, SNORA16A, PDF, RPL17-C18orf32, ZCCHC14, AZIN2, BAGE5, MIR663A, OR52B6, DMXL1, KIF3A, SNORD47, AMPD2, MESD, SEZ6L2, SCN1A, SH3BP5, ATXN3, PRICKLE4, SLC36A2,
BAGE, LOC255167, EBP, NLE1, IFNAR2, WFDC6, MAGEA11, BRD7, RHPN1, RBIS, WDR45, TEDC2, PCSK7, GRM4, ZNF782, SNORD80, ACTL6B, ARSA, TBCE, MLH1, PACS2, MIR3188, UBE2D4, KCNJ16, MIR4754,
EIF3K, CYP3A7, SNORA69, CRISP2, NPC1L1, SHANK2, LOC100270746, TSPAN32, CHM, SPRY3, RNF7, SNORA46, CHD8, LINC00254, PICSAR, TSLIG2, TMEM40, GDF15, CPEB1, ZNF195, TRIM15, SPI1, NAT10, KRT10, SNORA29,
GPR4, ARMCX4, LOC100506190, PKHD1, IGBP1, AATF, RBM15B, MRPS25, DCP2, PLSCR2, ZG16B, SBK3, ZNF718, CUBN, FAM81A, ROCK2, SNORA71B, DDX49, RAB11FIP4, ARL2BP, CD79B, LOC100499177, CCL5, CEP72, TSPAN5,
ZDHHC2, PKNOX1, LOC100498859, SNORD34, AP4S1, LRRTM2, DBT, ZNF197, NUP133, FOSL1, GTF2F1, CDC5L, RPA2, SMIM11, AGRP, TAF6L, ESCO1, JADE3, ABHD1, SLC25A33, BICRAL, DNAJC22, LINC00652, CLASRP, SNORD54,
ZC2HC1C, SNORD83B, LOC100505545, C1orf226, HTR3E, FANCI, BCAS1, TTC4, TUFT1, NR1D1, MIR641, MIR300, DENND1A, DOP1B, ZNF79, ATP6V1E2, CNOT1, EFNA3, PIGB, CMA1, KRT10-AS1, LOC339442, LOC219731, ANKRD42, TAF13,
LOC100128811, SON, HCST, HNRNPA2B1, PRECSIT, ZNF655, MC3R, LETM2, P2RY4, HBE1, C16orf86, TRAPPC2, DIXDC1, MED19, ATG14, LINC02716, SNORD22, CDV3, SLC68A1, TMEM209, ALG8, LOC283440, ITGA6, IL23A, MIRLET7A1,
TMF1, CNP, CA6, ITGB7, PRSS48, ALOX5AP, HDDC3, PPAN, IFT172, OPRK1, MIR4659B, TMEM219, RSRC1, LOC100507401, PCYOX1, STX4, SNORA44, MIR4287, WIPF2, DCAF16, RPL35A, AGK, H2BC4, KRT15, CCDC28A,
SCG3, RPS6KB1, GRAMD2B, SCOC, OOSP2, SFPQ, MIR4291, SCAND1, LOC100272217, NUF2, GLRX, TAS2R60, MIR302D, LINC01548, EHF, ARHGEF10, SAP18, RASGEF1B, HES1, GNB4, GIGYF1, DAZAP2, DSCR8, DUS4L, CYP4F3,
OR4N2, POGZ, TRIM66, RBM5-AS1, KDM2B, PFKFB2, MIR664A, PGD, PGLS, ABHD12B, SLN, LPAR6, DDX20, HMGXB3, FUOM, ISLR, LOC284801, TP53I3, COG5, ABCA15P, CHST1, SLC25A6, TPST1, ZNF805, FYRD1,
KCNH1, MYADM, LOC440028, RNF145, TM4SF4, PSMA1, CRY2, CCDC78, CMPK1, ATP11C, RNF217, OSBPL2, ZNF622, PADI3, CRIPTO, RNF169, DIMT1, SAR1B, FOXD2, SCN5A, RAD9A, VSIR, PXN, HSPB2-C11orf52, SSR3,
KRT19P2, CFD, AKT1S1, FAM131C, MIR4498, TTC12, BEST1, LOC100505826, ATF4, KRT23, LACTB2, IWS1, DEFB123, SULT1A2, CMC2, PIERCE1, SLC26A6, SAAL1, PPP1R27, AMOT, RAB19, IREB2, NCOA7, SLC2A6, KRT85,
CEBPE, KLHL36, TAS2R3, MIR4639, OPA3, MIR29B2, LILRA2, RIPOR3, EDC3, MAGEF1, TUBD1, CCDC82, SNORD35A, ZNF670, MIR548AN, SNORA6, HMG20B, NEDD8, LOC147646, MIR27B, RAB3B, AIRIM, CCDC88A, BCKDK, RPP25L,
ZNF322, ZC2HC1B, RNPC3, FCHSD1, HABP4, ZNF449, KCNK6, SNORD100, TPMT, MED23, SNORD111B, BCL3, SLC9A2, MAP1A, SIGLEC7, SESN1, CD302, SLC1A3, POLR2M, URAD, TSPAN3, LINC00265, UBASH3A, ADAP2, TAPBPL,
CA13, AKAP9, KLK15, RAB1A, NEURL3, MCCC1, LAS1L, OR4C15, MIR4522, SLIRP, CCT3, ESPN, TENT5B, SF3A3, CCDC43, OXA1L, NOB1, VCP, SARAF, IL5, PITPNM1, ZFP37, TIPARP-AS1, KLHL32, U2AF1,
LENEP, NHSL1-AS1, SND1, LOC100505715, APC2, LOC100287944, CHCHD3, TBC1D17, IL17D, MIR4472-2, SCGB1A1, FLJ36000, UTP14C, PHC3, LINC00526, CIMAP1C, AMMECR1, SNORA51, CARMIL1, C15orf61, RAB43, POC1B-GALNT4, MGC14436, TNFSF14, CPZ,
C1orf74, GUCA1B, MIR450A2, CRACR2B, PHF20L1, ADGB, MIR4715, CALCRL, TYRO3, GART, SNORA68, LOC100128675, CASKIN2, SNCB, AP3D1, ANO1, FAM50A, REEP4, ZNF823, EAF1, SRP72, SCG5, USE1, TM4SF19, OR51B4,
SRPRA, OR51T1, ABHD14A-ACY1, LOC153684, PANK3, NDUFA5, LOC401320, TXNDC12, SNORA52, NAGK, SNORD12C, TMC3, S100A7A, TMEM201, PRRG2, RAVER2, FLJ42351, GOT1L1, MOB1B, AIFM1, ZNF146, RHBDL1, MIR542, RLN3, OSGIN1,
RBM43, PRPF3, SUDS3, PGLYRP3, ZNF213, PABPN1, CCDC85B, EPB42, COMMD9, DTX4, RBM41, COQ3, BRCA2, RCAN3AS, ABL2, QSOX1, FOXK1, MRE11, MTCL1, MIR4729, SPATA24, MIR3651, SMAD5, CBR4, MIR629,
MALSU1, STK17A, TSHR, CLDN19, TSGA10, SNORD99, RPL22, CPA6, KLHL28, ADAT3, ZNF488, BIN2, SETMAR, OR9A2, MMP19, WFDC21P, ELK4, PAFAH2, SNORA36B, PRDX1, RNASE4, GPR85, ZNF670-ZNF695, XRCC3, FCRLB,
CENPN, PALLD, ABRA, ZDHHC20, RBBP4, EPCIP, ZNF239, LENG1, DHDDS, PEX11G, SNORD29, ZFAS1, MIR4740, FLJ23867, CDKN1C, LGI4, MIR4252, ABCA8, TNPO3, PTP4A1, SNORD114-6, BPIFB3, NPC1, HIBCH, TIMM8B,
LOC100506795, PPT1, IFRD2, AVPI1, CDHR4, MIR1322, ADGRG2, GLMP, RAB8B, SNORD114-25, PSMB8, TMEM182, SYNJ2, TAF6, LAYN, TRIM45, TXLNA, HTATIP2, OPHN1, TNPO2, FAM177B, SCGB1C1, ERMN, SH3GL3, MTRNR2L3,
KIF5A, TMEM154, BPHL, TSLIG1, LZIC, ALKBH1, DND1, MLYCD, ZNF274, SNX11, TTPAL, CCS, SNORA7A, DYM, LOC100130691, MIRLET7F1, TTC13, LYSMD2, LRIT3, TERF2, UBE2L6, MIR33A, POC1B, NPAS4, DNAJA2,
PSMB1, SNORD76, CIDEC, AMBRA1, S100B, SYNGAP1, RAB41, TRPC4AP, PHB1, XTBD1, UBXN8, MIR492, LOC283693, SLC38A5, MIR3160-2, NSL1, DYNLRB2, MAML2, ABCG5, MAST1, CCDC15, UVRAG, FHOD1, LINC01530, LOC283332,
DSE, SNORD59B, MIR3942, TMEM70, VWA3A, RPL17, MST1L, LOC285000, MIR29C, PUF60, SEC14L5, LYZ, EMC4, NCAPG, SH3GLB1, PEX26, TPD52, EXOC6B, SULF2, PRPF18, LOC100507003, PNP, CS, NARF, LOC283403,
COL9A1, MRGPRD, MAPK8IP1, PODNL1, XRN1, SLC39A4, MIR3654, RAPGEF1, TNFRSF12A, CROT, TMX2-CTNND1, H2AC6, PPARD, MIR1248, ZNF697, RDX, ATP6V0E2, MIR4309, LOC100506462, BSND, MIR622, LYZL6, FKSG29, EFCAB14, MIR573,
HGSNAT, LAMTOR5, LOC340094, NADK2, SLC9A7P1, MIR4676, THOC6, VPS51, EIF3D, MAP1B, GMPR2, RO60, MEAK7, CYP2R1, AP1M1, SMIM20, SLEAR, EXOC3, TPRKB, EXOG, SNHG32, ENKUR, H3-3B, DPY30, EMC9,
TECPR2, SELENOS, CDC37, LOC286059, LOC401052, KBTBD6, SGO1, C15orf62, MIR1179, GIMAP4, VTCN1, MIR329-2, SNORD30, GPR161, SNORA80B, CCDC196, EIF1AD, MRPL30, LOC100129617, PPP2R5A, RNU11, WHRN, GYG1, EFCAB12, SNORA4,
PTGS1, PPAT, TTR, TMOD2, SUGT1P1, TACC3, BLVRB, ICE2, LAMTOR1, SNORA7B, SDCBP, NPLOC4, CCDC87, ZFP69, KRCC1, SLC13A3, SLC35B4, KLKP1, GPLD1, FBXL5, INO80B, SLC43A3, TXNDC2, CDC14B, HEMGN,
ZNFX1, FXYD7, NCAPG2, POC5, DCANP1, SAMD15, PACC1, AOPEP, FCGBP, LPO, TADA3, BLOC1S1-RDH5, COLEC10, NFKBIL1, CLSTN1, MIR450A1, DBF4B, USH1C, SRRM2, SSR4P1, MIR4738, GPAT4, SLC37A3, ITGAV, STEEP1,
URB1, GEMIN8, MIR1827, TIGAR, INPP5B, NUDT16L1, LOC149086, CHMP1A, INHBE, PLRG1, MIR23B, KIF18B, ANXA9, RASL11B, GP6, OR8B8, GTF2H1, HPD, SNORA16B, XPNPEP1, PIP4K2B, PLK1, RPH3A, TSPAN13, FAM53A,
TREX1, PPP2R5D, ACSS2, MVB12A, GALM, MYBPC1, NOSIP, ARHGAP36, IRF9, LOC100507462, FAM185A, FAM167B, NRG4, SLMAP, UNC119B, PRR19, TMEM14C, RAB14, TRERF1, ABCG1, CNBD2, PBK, SS18, MIR3121, HMGN2,
ALOX5, NYX, AKR1C2, MYOZ3, ARPC4-TTLL3, TMED8, THAP9, ADGRG3, ODF1, BFSP1, BLOC1S5-TXNDC5, DCTPP1, LOC100130987, CFAP410, MIR593, DARS2, HPCA, MIR22, SNORD59A, OR51E2, BICDL1, NGLY1, RTL8C, MYL6, LOC100507567,
DNAI7, EME1, TAS2R4, CTU1, ZNF721, SNX8, DDX52, MRPL52, NISCH, TOM1L1, MIR500A, ARL5C, TLR1, MIR181D, SYTL1, TTC39B, MUS81, ZNF575, ZFYVE1, ZNF691, DCLRE1C, ABHD2, CCNH, C5orf34, FAM193A,
PEF1, ZNF318, IL10RA, CCDC71L, MDC1, TBC1D4, MIR505, CCDC125, EEF1DP3, BLOC1S5, PYDC2, C21orf91, TAAR3P, MAPKAPK3, SYNPO2, ACTN3, MIR4316, NUP155, CD101, EGR3, ZNF230, OR4D5, H2BC17, ORC5, LOC100506686,
TRMO, ANGEL2, DUSP13B, SNORD58A, MIR611, SAMD10, RPS5, CTPS1, ELOC, MXRA8, CNR2, F8, LOC100293516, SNORD119, GLA, POMGNT2, STXBP5L, TSSC4, GTF2E2, CBLN3, DLX2, SAYSD1, C1QTNF4, LOC653486, HNRNPA3,
SNORD21, MIR4531, CD300LF, SNRPE, CENPL, EDN1, ZNF35, PAICS, VEPH1, LOC284440, LOC100507424, PADI4, UEVLD, HLTF, OCRL, CD68, GLYCAM1, SRXN1, PTTG1, KBTBD4, MIR4684, CLDN23, ZNF41, SNORA65, MIR4312,
LOC145474, SNORD15B, SERPINC1, MIR3182, KLK4, ACTMAP, LOC100292680, C16orf46, JAK1, PSMA3, SIL1, ZC3H12D, PPY2P, LOC100506046, MIR668, COG2, DYNC1I2, MRPS16, ZNF22-AS1, RBM11, NOS2, ZNF252P, POT1, ERI3, MTF1,
ST7-AS2, DNAJC1, H2AC4, SNORD88B, LOC100132987, GTF2A2, LINC00319, ATG12, GLYR1, HAUS5, MAPK8, DOCK5, CIRBP, LARP1, ZNF563, KDM1B, GGNBP2, ABHD18, TTLL6, ADGRD1, STK4, EMC3, EIF2S3, EPHB6, MIR148B,
LOC100506540, P4HA3, ADGRG1, SH2D5, URGCP, EVL, LOC100130480, RPS12, ZRANB1, LOC648809, MIR152, ZSCAN20, ILK, RSPO1, SLC35D4, TRIM32, PRPF31, KRTCAP3, C1orf116, RGS5, ZNF580, HYOU1, FAH, SNORD78, ADAMTS6,
GTF2I, SNORD124, CSNK1D, FER1L6-AS1, FSD2, SELPLG, TM6SF2, PCYT2, MIR4726, CNPY1, POGK, HCRTR1, VIPR1, SAMD11, ETV1, ZNF628, P2RY8, H3-4, PEPD, FLJ36777, MIR4659A, PIK3C3, CXXC1P1, BCL7B, SULT1C4,
ZSCAN22, GNPDA2, PPIB, OTOP2, ADAMTS7, LOC400958, GNA12, PPP1R15B, HSPA5, ZNF785, CLNS1A, LINC01011, PSENEN, LOC388948, SEC24C, MIR591, NRDE2, RPL32, AP3S1, CARD6, PARP12, SPMIP9, FUCA1, HPS5, ATP6V1E1,
LOC100288432, ZNF786, TLR5, OR8G1, ECE1, PRMT2IP, BBC3, DNASE1, ERCC6, PCOLCE, BAGE2, RNPEP, LGALS17A, CNNM4, DMRTC2, SLC35A3, RCE1, MRPL27, CATSPER4, FRMPD1, C5orf24, COMMD6, SNORA48, TSPYL1, CRIP3,
BUB1B, CILP, POLN, APOD, MAP3K14, TMEM128, CSK, BAHCC1, MYZAP, SAV1, ZCCHC10, DMTF1, CFAP263, RAB5B, SSMEM1, ABCE1, MAGED1, NGDN, HSPBP1, ETV2, RNPS1, SGMS2, AQP8, CRYAB, LOC100507066,
PPP2R3C, SNF8, SNORD1A, MIR1293, NFE2L3, TMEM140, ZNF774, SNX25, SMOC1, RPL41, FEN1, FMR1, HNF1A-AS1, MTMR4, SPMIP8, FNDC11, LOC339568, GPC6, CGRRF1, TRIM21, SNORA81, BIN3, PPAN-P2RY11, C3P1, RNF11,
ITGA2B, TRAPPC8, MC1R, CALCOCO1, FKBP8, NOD1, EPB41, AGPAT1, NEK10, TXNDC16, SENP2, LOC127841, PSMD9, LOC339290, MIR4734, MLLT10P1, TARS2, ZRSR2, HIF1A-AS2, COL6A1, C5orf63, ARV1, USB1, BCL2A1, RNASE1,
MIR4417, IL12B, KICS2, AHCYL1, BAGE3, ICAM3, DUSP21, TSPOAP1, MFSD1, ALDOC, RAB18, ANGPT1, DPP3, DNAJB11, PADI2, LOC644656, DISP1, KPTN, MIR223, FURIN, LOC100335030, SPEF1, TRDMT1, HHATL, ARL4D,
NRAS, ZNF784, KIF3B, DSCR4, CCAR2, CLHC1, TTC33, RNF5P1, HP1BP3, WDR75, CUL2, ACAP2, LOC100507173, ADHFE1, TP53TG1, NUDT17, PIGM, MIR15B, EID3, MIR3074, TBC1D22B, CINP, LZTFL1, SNORD110, PHF20,
SOAT2, ADCK5, IER5L, TMEM98, EPM2AIP1, SDHD, RIOK1, DHRS7B, LOC100506866, MIRLET7BHG, CDR2L, COMMD8, PPIL1, ZNF226, GLCCI1, JRKL, TMEM14EP, IL10RB, ADCY7, LOC100188947, EEF1A1, THRSP, FUBP3, ZDHHC24, NAPG,
ZBTB48, HSD17B14, ZCCHC4, LOC641515, TNFRSF17, COQ5, CCDC88B, H2AC17, LRRC30, LRRC24, TOR2A, RD3, NFYC, ZNF783, U2AF1L4, PDP2, GPR39, NCAPH, REXO1, CCL24, HNRNPH2, GPR132, AIFM2, TSNAXIP1, VGF,
PEX6, ARMH1, OR51F2, COX20, DHX9, LAMC2, TCOF1, TNFRSF1B, LOC341056, JUP, ASTE1, ANGPTL6, LPIN2, ZNF473CR, FOXL2, ATG7, CLDN14, PTCRA, METTL22, PPP1R14D, LOC285084, ZNF862, TEDC1, SRP19, SGK2,
SNORD33, HERPUD1, PRPF6, MIR24-1, SNORD88C, BRICD5, LOC100505624, SLCO4A1, PTPRN, TCF23, ZNF595, FOXRED1, PIK3CG, KLHL41, WDFY3-AS2, ZSWIM8, SPAG17, DNPH1, COCH, ATF5, DOLPP1, ENKD1, SNX16, XYLB, LYPD6,
SCARNA20, YIPF1, ECT2, SCGN, IPO8, KCNRG, MORN5, APOA4, MIR4706, MIR589, GRWD1, CABLES2, ALG6, POLR1E, MFAP1, CDH15, GCN1, MACF1, GH1, SYT5, NECAP1, XPA, NPRL2, OR11H6, RASAL1,
MIR548J, TSPAN12, MIR3189, SNORD101, NDUFA8, ARL5B, SKP1, TUBB1, PTPDC1, ISCU, IL5RA, PIN1, ABHD14A, OXGR1, ARMC9, FBXO10, RHOBTB3, ACTRT2, PIGL, WDR83, PCDHGC4, PPP1R16A, HLCS, AURKAP1, LRRC25,
PHLDA2, PLA1A, LOC100131551, ACCSL, RESF1, NIPSNAP3A, CISH, CAGE1, TM4SF19-DYNLT2B, C1orf122, TTC27, PIGF, LOC339505, GRPEL2, SHF, RGS2, ALDH3B1, UBE2QL1, ACSF2, BAGE4, CA3, ZNF22, WASHC4, TEX10, NOL10,
B4GALT7, SHB, GJD4, LOC100130386, PIP5KL1, CHRNA10, OR1I1, MYH14, XAB2, CES4A, ZNF775, DCTD, KRT18, MT1DP, SNORD97, SRGN, PEX7, PERM1, MT2A, AP5Z1, LOC100652770, ASIP, LOC285441, GRPR, KIAA1958,
PWWP2A, SHISA4, MED27, FAM170B, SNORA84, ZNF579, CENPS-CORT, CACYBP, IPO9, B3GAT1-DT, RMDN1, XKR7, MELTF, JAG2, LOC100507495, MS4A13, SNORA70, LATS1, LOC100144604, ATP6V1G2, OR51I2, GPD1, LOC100131094, TUSC3, TET1,
MIR367, DNA2, C9orf152, RBM28, EIF4E1B, RELT, TXNL1, RSKR, CHCHD1, SLC13A4, TWF2, CFLAR-AS1, PTGER4, SNX1, CLCN5, EIF5A2, TPI1P2, ASZ1, LOC100130581, MAP2K7, SLC9B1, GPR151, ABHD8, NAA30, SUPT6H,
PALM3, TNFAIP8L2-SCNM1, MIR4671, GRINA, MIR626, CSNK2A3, SLC12A5, UFSP2, ACAN, GDE1, NUP37, ADIPOR1, SNORA74A, ZNHIT3, CTSE, GPX6, SNORA62, CYTH2, MIR134, LRRN3, ZMYM1, MED12, CACTIN, AGER, RNF138P1,
CHRM5, ITGB1BP2, ZNF780B, SNORD81, MIR3939, CAVIN4, MIR181C, TONSL, PCP2, EBPL, C19orf33, SNORD1B, LINC03042, GSTM3, CCDC120, KANSL3, CBS, PPP3R2, PRO0611, TENT5C, HSPB2, FBXO4, SNORA28, RDM1, PBXIP1,
LOC283404, MRPL58, RNF125, OLFML3, ZNF24, UBE2H, PAM, CD44, MAT2B, CD63, ABCA5, ZBTB14, WDR5, DNLZ, DSTYK, SART3, FAM76A, LOC388796, ANXA5, TMEM86A, TAF1A, MIR16-2, AMER3, MT1A, FGD3,
LSMEM1, PRIM2, TMCO2, LOC344967, LINC00482, CCDC175, PTPN2, SEC24D, OFD1, TSC22D4, BLOC1S1, PRM3, CYP11A1, MUC4, ZNF850, MAP7, MIR620, NKRF, IRAG2, ZNF510, ZSCAN26, SNORD9, LOC727896, COPS7B, POP7,
IL4, SMIM14, MIR4649, MRPS18C, RHPN1-AS1, SFN, TRAPPC3, TGFBRAP1, DNAJC18, LOC144438, TES, WHAMM, ENTPD3-AS1, UBE2D2, ARPP19, SRP68, NAB1, ZNRF2P2, MIR766, SMPDL3B, DAPP1, NEAT1, SLC30A10, TMX1, OR1F2P,
WDR73, PDLIM7, SNORA10, OR6K2, SDF2, MRPL48, EXOC3-AS1, GYS1, MIR450B, GPATCH11, LOC285540, SNORA5C, MIR4461, RPL27, PRORP, SNORD53, MIR4426, RASL10B, MSC, POLE4, SNORD79, AGPS, MYO5C, NDUFS3, RPS13,
NEK11, SNORD48, FBXO17, FTH1, NUP205, LOC727710, MIR141, NT5C2, THAP12, SLPI, SYNGR4, H4C8, PROCA1, COL14A1, SLC25A18, CCL22, AP3B2, METTL6, SCAMP4, TATDN3, COA7, SH2D1B, ANAPC10, MAP2K6, CHMP3,
MIR3160-1, CFAP52, TMEM100, SYT11, MFN2, NDST1, WDR33, TXK, ZNF83, GNAT2, CTDSPL, ALDOB, LMAN2L, ARHGEF4, UBAC1, UQCRB, ZNF204P, PPP1R35, ANKRD13B, KHNYN, SLC50A1, SUMO1P3, SCAMP5, MIR3128, MCM9,
MIR26A1, CRIPT, MIR1182, SNORD72, ANG, FDXACB1, MIR4742, WNT5B, DHX8, AARS2, SUPT4H1, POLR2H, H2AP, COPRS, RABGAP1L, SIN3A, RAB21, SNRNP27, SNORD31, MIR4280, IRF6, EBAG9, DDX47, FAM180B, TMEM39A,
NUDT4B, LTV1, CEP70, ENTPD4, NPFFR2, CHMP4C, SNORD32A, ZSCAN21, MIR4716, CHCHD5, BBS5, ATMIN, DNAAF1, MITD1, SNORD105B, RAD17, AJUBA, INTS15, LIPT1, PCCA, MIR365A, TTBK2, SETD1A, HELQ, NCR3LG1,
ASB8, FERMT3, CEP76, MIR1181, STMP1, UNC45A, GIMAP7, HADH, RYR1, POLA1, SNORD44, MIR4781, FHL2, TIPE2, GGA3, GATD1, VPS35L, PET100, PIP4K2C, ADARB2-AS1, TBC1D19, ZNF252P-AS1, FRMD8, LOC283922, RCSD1,
DET1, GLIPR1, CDC27, IL21R, CD79A, RAB42, CUL9, JMJD1C, UNK, WNT1, PGBD4, SMURF1, WASHC3, BTG3, TMEM217, VDAC1, EZR, SPATA46, GPRIN1, THOC1, LOC285375, SPATA25, DMAP1, TTI2, SCRIB,
SNORA61, ZNF214, PAIP1, COL4A5, PCGF3, APBA3, SNORA71E, NEDD8-MDP1, SNORA63, ATP6V1F, FAM3A, PASD1, DDX10, COL4A6, CCNDBP1, OR52A1, PEAK1, MIR382, EML6, OXSM, LOC100506178, IFNLR1, ICE1, ABCG8, LINC03122,
LOC100507091, JCAD, SNORD75, LOC388553, PGRMC2, CXCR3, UCHL5, NAA10, ATP6V1G1, CD3D, HAUS4, LOC100507423, RFX5, HNMT, ZNF165, HSH2D, HIKESHI, PCK1, ETFRF1, RRN3, IFTAP, LOC100270804, ALAS1, WSB1, MIR26A2,
ZNF583, MIR129-1, CASK, ZNF581, MAN2B1, TSN, SNORA14A, ZFYVE21, MESP2, OR2B6, SRARP, RANBP10, MIOS, CSNK1A1L, NUTM1, PRDX4, RAET1L, POLR3A, WDR91, LOC100505783, REP15, PACSIN3, LOC100505806, ZNF839, LINC00235,
RCAN3, BTN3A3, SDHAF3, SMIM9, CASC15, WDR25, EGF, NCOA3, MIR7-3, TTC29, SNORA5B, MTFR2, ZNF217, INTS10, SNORA33, HDDC2, SNORD58B, GOT2, LOC400238, LOC100506409, MGA, CNPY4, TMEM53, ZSCAN31, METTL5
